# volume-sensitive anion channel activity

Organism: Danio rerio
Source: Gene Ontology annotations
Aspect: molecular function
Evidence codes: IBA biological aspect of ancestor

Enables the transmembrane transfer of a monoatomic anion by a volume-sensitive channel. A volume-sensitive channel is a channel that responds to changes in the volume of a cell.

Genes annotated directly: enables, IBA (4):
lrrc8da, lrrc8ab, si:zfos-323e3.4, lrrc8c

Further genes annotated to more specific terms (4):
- ttyh1 (tweety family member 1)
- ttyh2l (tweety homolog 2, like)
- ttyh3a (tweety family member 3a)
- ttyh3b (tweety family member 3b)

Identifier: GO:0005225
Parent terms: is a monoatomic anion channel activity
Child terms with annotated genes: volume-sensitive chloride channel activity (4)
